Diabetes Mellitus, Type 2
Homo sapiens, miEAA, HMDD precursor

microRNAs (97):
hsa-mir-145, hsa-mir-221, hsa-mir-205, hsa-mir-33a, hsa-mir-212, hsa-mir-142, hsa-mir-23a, hsa-mir-93, hsa-mir-155, hsa-mir-95, hsa-mir-375, hsa-mir-29a, hsa-mir-4463, hsa-mir-21, hsa-mir-18a, hsa-mir-200a, hsa-mir-320a, hsa-mir-223, hsa-mir-34a, hsa-mir-4534, hsa-mir-182, hsa-mir-196a-2, hsa-mir-144, hsa-mir-15a, hsa-mir-99a,
hsa-mir-652, hsa-mir-200b, hsa-mir-146a, hsa-mir-222, hsa-mir-150, hsa-mir-143, hsa-mir-766, hsa-mir-98, hsa-let-7d, hsa-mir-107, hsa-mir-133b, hsa-mir-6853, hsa-mir-103a-1, hsa-mir-23b, hsa-mir-103a-2, hsa-mir-802, hsa-mir-20b, hsa-mir-17, hsa-mir-214, hsa-mir-28, hsa-mir-96, hsa-mir-20a, hsa-mir-125a, hsa-let-7f-5p, hsa-mir-384,
hsa-mir-193b, hsa-mir-454, hsa-mir-24-1, hsa-mir-409, hsa-mir-24-2, hsa-mir-451a, hsa-mir-22, hsa-mir-1271, hsa-mir-217, hsa-mir-132, hsa-mir-126, hsa-mir-590, hsa-mir-33b, hsa-mir-27b, hsa-mir-370, hsa-mir-187, hsa-mir-30a, hsa-mir-3960, hsa-mir-30d, hsa-mir-383, hsa-mir-206, hsa-mir-376a-1, hsa-mir-34c, hsa-mir-27a, hsa-let-7a-5p,
hsa-mir-572, hsa-mir-299, hsa-mir-374a, hsa-mir-195, hsa-mir-122, hsa-mir-423, hsa-mir-192, hsa-mir-4687, hsa-mir-202, hsa-mir-15b, hsa-mir-30b, hsa-mir-191, hsa-mir-486-1, hsa-mir-30e, hsa-mir-128-1, hsa-mir-665, hsa-mir-26b, hsa-mir-483, hsa-mir-503, hsa-mir-455, hsa-mir-130a, hsa-mir-197
